Organism: Homo sapiens
Source: miEAA, NPInter mature

microRNAs (35):
hsa-miR-1249-3p, hsa-miR-488-3p, hsa-miR-18b-3p, hsa-miR-93-3p, hsa-miR-761, hsa-miR-301b-3p, hsa-miR-1909-3p, hsa-miR-541-3p, hsa-miR-4258, hsa-miR-515-3p, hsa-miR-124-3p, hsa-miR-380-3p, hsa-miR-1272, hsa-miR-2113, hsa-miR-15b-5p, hsa-miR-1207-3p, hsa-miR-193b-3p, hsa-miR-29b-1-5p, hsa-miR-3182, hsa-miR-214-3p, hsa-miR-19b-1-5p, hsa-miR-1237-3p, hsa-miR-18a-3p, hsa-miR-19a-3p, hsa-miR-182-3p,
hsa-miR-3121-3p, hsa-miR-891b, hsa-miR-19b-2-5p, hsa-miR-499a-3p, hsa-miR-3201, hsa-miR-548m, hsa-miR-548u, hsa-miR-186-3p, hsa-miR-193a-3p, hsa-miR-3187-3p

microRNA set: PPTC7
